Cardiomyopathy dilated with woolly hair and keratoderma
Homo sapiens, Enrichr library Rare Diseases AutoRIF ARCHS4 Predictions

Set type: genes associated with a disease
Resource: https://amp.pharm.mssm.edu/geneshot/

Genes (200):
IRF6 IL20RB ALS2CL TJP2 SFN KRT5 ANXA8L1 PCDH1 NFE2L1 PPP1R13L SLC41A1 SDC4 GRHL3 GJB4 MYBPC3 ITGA2 NDRG1 NHSL3 SACK1G PLN LSR HSPB7 TNNT2 ARHGEF16 PATJ
ESRP1 ITGA6 KRT14 PPP1R12B AHNAK2 LAD1 CBLC ITPR3 DSG3 THSD4 PLXNB2 DSC3 TGM1 MYO1B FZD6 TM9SF3 LYPD3 GJB2 KRT16 EVPL PTGFRN TINAGL1 TMEM63B CTNNA1 GALNT3
GRHL2 PROM2 CAPN1 MYO1D GJB3 BCAM MYOZ2 NEBL S100A16 SH3D19 SERPINB13 CLDN1 PTHLH EPN3 LAMC2 IVL CTNND1 KRT6C KIAA1671 PTPRK TNS4 PPL ARHGEF34P CERS3 FERMT1
MAP3K6 LAMA5 NECTIN4 PKP1 IRX4 CDC42BPB JAG2 B3GNT3 ARHGEF5 ANXA8 ESRP2 NECTIN1 PKP3 ADAM15 HR F11R MYZAP EPS8L2 SCN5A SACK1H PKP2 FHIP1A ZDHHC5 HDLBP PRSS22
PRSS8 CAST SERINC2 SH3RF2 ACTN4 TRIM29 PNLIPRP3 PDLIM5 SACK1B KLK7 ZNF750 TMEM54 POPDC2 C1orf116 KRT6A LAMA3 MFN2 MST1R POF1B FLNB GJB6 BAIAP2L1 EHF RP11-415I12.2 SNX33
KRT75 CLCA2 MYH14 MMP15 CEP170B KIF13A LRP5 DAG1 COL17A1 GPR87 EPCAM TACSTD2 DSC2 KLK5 YAP1 S100A14 MYOM1 ADCY6 ATP2A2 RHOD CWH43 LAMB2 KRT6B GJB5 CRYBG2
CLDN7 PALLD LAMB3 RRBP1 CNOT12 SERPINB5 ABLIM1 SLC27A6 CLDN4 ST14 PLCB3 JUP KRT19 SEMA3F PTPRF CDH3 MAL2 IFFO2 SPINT1 ADGRF4 KRT17 NPY6RP TJP1 KIF1C B4GALNT3
TP63 CDC42BPG SDC1 ITGB6 MYO5B MYO1C KLF5 CDSN TMBIM1 ELMO3 DSP FGFBP1 OGDH TECRL RARG EPPK1 ABCA12 CDH1 ITGB4 DSG2 SLK FAT2 TANC1 PERP RAB25
